Organism: Homo sapiens
Source: Enrichr library Rummagene signatures
Set type: gene sets mined from supplementary tables of open-access papers
Resource: https://rummagene.com/

Labelled down (120):
CYP2D7 APOM TDO2 ADRA1A ARL6IP1 ZFP3 ITLN1 SLC22A10 CD209 SPP2 SERPINA11 GADD45B KCNJ4 ITLN2 HPX VASH2 LMO2 ANGPTL1 SULT1A4 A2M SUCLG2 MS4A6A SLC10A1 DYNLRB2 PLG
ANG AKAP12 MT2A ACSM3 STOM KEAP1 ABCA8 OXT FYB1 GOT2 MT1X CFP SIGLECL1 SLC27A2 SLC47A1 SLC2A9 ART4 ZC3H12A PRRG2 SULT1A2 CYP4V2 XAF1 PPP2R1B CLTRN COBLL1
DNASE1L3 IL16 KLF6 VSIG4 RAMP2 CABP1 ACADS HAMP ADH1A GLRX MS4A6E CYP2B6 ZAN TMPRSS3 SULT1A1 CASP8AP2 PAX4 UGT1A1 FGFRL1 ZG16 HBD SIGLEC24P IL27 MPC1 ADH1C
SIGLEC1 CES1P1 CACNA1G FABP6 CLEC1B CYP39A1 PPBP CXCL12 SULT1A3 GOT1 CES1 APOC3 PBLD SELENBP1 B4GALT2 TMEM123 EPN2 CYP4F3 EHHADH SLC47A2 TJAP1 MYO1B TAS1R1 MCL1 MRC1
ADH1B GCH1 NOXO1 SLC25A47 SLC22A9 PDLIM5 ZFP36 RNASE4 CYP2D6 N4BP2L1 FMO4 FGA SLC2A2 SLC22A25 GPHN TKTL1 PARP6 G6PC1 TTC36 HBB

Gene list: PMC4099127-pone.0101707.s004.xlsx-common Down mRNA-Unnamed 14
Study: PMC4099127
